Organism: Homo sapiens
Source: CellMarker 2.0
Tissue: Stomach
Condition: Gastric Cancer

Marker genes (18):
- KLRF1 (killer cell lectin like receptor F1): experiment (PMID 34054812)
- GZMA (granzyme A): experiment (PMID 32060101, 34054812)
- CTSW (cathepsin W): experiment (PMID 32060101, 34054812)
- ZBTB16 (zinc finger and BTB domain containing 16): experiment (PMID 34054812)
- APBA2 (amyloid beta precursor protein binding family A member 2): experiment (PMID 34054812)
- GNLY (granulysin): experiment (PMID 32060101, 34054812)
- APOL3 (apolipoprotein L3): experiment (PMID 34054812)
- NKG7 (natural killer cell granule protein 7): experiment (PMID 32060101, 34054812)
- RUNX3 (RUNX family transcription factor 3): experiment (PMID 34054812)
- KLRD1 (killer cell lectin like receptor D1): experiment (PMID 32060101, 34054812)
- KLRK1 (killer cell lectin like receptor K1): experiment (PMID 32060101)
- GZMB (granzyme B): experiment (PMID 32060101)
- PRF1 (perforin 1): experiment (PMID 32060101)
- GZMH (granzyme H): experiment (PMID 32060101, 34054812)
- SIGIRR (single Ig and TIR domain containing): experiment (PMID 34054812)
- RORA (RAR related orphan receptor A): experiment (PMID 34054812)
- KLRB1 (killer cell lectin like receptor B1): experiment (PMID 32060101, 34054812)
- DUSP2 (dual specificity phosphatase 2): experiment (PMID 34054812)

Cell type: Cytotoxic cell, Stomach, Gastric Cancer
Papers: Single-Cell Genomic Characterization Reveals the Cellular Reprogramming of the Gastric Tumor Microenvironment. Clinical cancer research : an official journal of the American Association for 2020 (PMID 32060101) | Immune Landscape of Gastric Carcinoma Tumor Microenvironment Identifies a Peritoneal Relapse Relevant Immune Signature. Frontiers in immunology 2021 (PMID 34054812)
